microRNA set: metanephric mesenchyme morphogenesis
Species: Homo sapiens
Database: miEAA, miRPathDB GO Biological process mature

microRNAs (11):
hsa-miR-125a-5p, hsa-miR-130a-3p, hsa-miR-145-5p, hsa-miR-21-5p, hsa-miR-302a-5p, hsa-miR-34a-3p, hsa-miR-34a-5p, hsa-miR-34c-5p, hsa-miR-449a, hsa-miR-451a, hsa-miR-93-5p
